Cell type: Neutrophil, Bone marrow, Melanoma
Species: Mus musculus
Database: CellMarker 2.0
Cell Ontology: CL:0000775
Papers: MicroRNA-155 coordinates the immunological landscape within murine melanoma and correlates with immunity in human cancers. JCI insight 2019 (PMID 30721153)
Tissue: Bone marrow
Condition: Melanoma

Marker genes (3):
- Arg1 (arginase, liver): experiment (PMID 30721153)
- Cxcl10 (C-X-C motif chemokine ligand 10): experiment (PMID 30721153)
- Ly6a (lymphocyte antigen 6 family member A): experiment (PMID 30721153)
